cellular response to fatty acid
Mus musculus, Gene Ontology annotations

Any process that results in a change in state or activity of a cell (in terms of movement, secretion, enzyme production, gene expression, etc.) as a result of a fatty acid stimulus.

Identifier: GO:0071398
Parent terms: is a response to fatty acid; is a cellular response to lipid; is a cellular response to oxygen-containing compound
Child terms with annotated genes: cellular response to oleic acid (3); cellular response to leptomycin B (2); cellular response to butyrate (2); cellular response to arachidonate (3); cellular response to ionomycin (7)
Aspect: biological process
Evidence codes: IBA biological aspect of ancestor; IDA direct assay; IEA electronic annotation; IGI genetic interaction; IMP mutant phenotype; ISO sequence orthology; ISS sequence or structural similarity

Genes annotated directly (13):
- Ucp1 (uncoupling protein 1 (mitochondrial, proton carrier)): involved in, IDA PMID:23063128; ISO; IEA
- Ldlr (low density lipoprotein receptor): involved in, IGI with RNAcentral:URS0000329B12_10090 (occurs in arch of aorta; occurs in sinus of Valsalva) PMID:24255059
- Slc2a2 (solute carrier family 2 (facilitated glucose transporter), member 2): involved in, ISO
- Or51e2 (olfactory receptor family 51 subfamily E member 2): involved in, IDA PMID:23401498
- Ffar2 (free fatty acid receptor 2): involved in, IMP PMID:16123168; IMP PMID:19865172; IDA PMID:23589301; IMP PMID:23665276; 3 more
- Nr1h4 (nuclear receptor subfamily 1, group H, member 4): involved in, IEA; ISO
- Ffar3 (free fatty acid receptor 3): involved in, IMP PMID:14722361; IMP PMID:23665276; ISS; IBA; 1 more
- Pid1 (phosphotyrosine interaction domain containing 1): involved in, IDA PMID:19894142
- Irs1 (insulin receptor substrate 1): involved in, IMP (occurs in hepatocyte) PMID:21986524
- Lpl (lipoprotein lipase): involved in, IDA (part of cellular response to nutrient; occurs in liver) PMID:21986524
- Pdk3 (pyruvate dehydrogenase kinase, isoenzyme 3): involved in, ISS; IEA; ISO
- Pdk4 (pyruvate dehydrogenase kinase, isoenzyme 4): involved in, ISS; IEA; ISO
- Kcnk4 (potassium channel, subfamily K, member 4): involved in, ISS; ISO

Genes annotated directly: involved in, IEA (12):
- Ccl2 (C-C motif chemokine ligand 2)
- Ccnb1 (cyclin B1)
- E2f1 (E2F transcription factor 1)
- Edn1 (endothelin 1)
- Cpt1a (carnitine palmitoyltransferase 1a, liver)
- Srebf1 (sterol regulatory element binding transcription factor 1)
- Hmgcs2 (3-hydroxy-3-methylglutaryl-Coenzyme A synthase 2)
- Hes1 (hes family bHLH transcription factor 1)
- Adipor2 (adiponectin receptor 2)
- Jund (jun D proto-oncogene, AP-1 transcription factor subunit)
- Smarcd1 (SWI/SNF related BAF chromatin remodeling complex subunit D1)
- Creb1 (cAMP responsive element binding protein 1)

Further genes annotated to more specific terms (16):
- Cps1 (carbamoyl-phosphate synthetase 1)
- Cdk4 (cyclin dependent kinase 4)
- Plcb1 (phospholipase C, beta 1)
- Cav3 (caveolin 3)
- Zfp683 (zinc finger protein 683)
- Ass1 (argininosuccinate synthetase 1)
- Foxp1 (forkhead box P1)
- Cldn1 (claudin 1)
- Kcnk2 (potassium channel, subfamily K, member 2)
- Kcnk10 (potassium channel, subfamily K, member 10)
- Nfatc4 (nuclear factor of activated T cells, cytoplasmic, calcineurin dependent 4)
- Oaz1 (ornithine decarboxylase antizyme 1)
- Dgat2 (diacylglycerol O-acyltransferase 2)
- Zc3h12a (zinc finger CCCH type containing 12A)
- Camp (cathelicidin antimicrobial peptide)
- Id3 (inhibitor of DNA binding 3)
